# decreased efficacy of long-term memory

Organism: Drosophila melanogaster
Source: FlyBase phenotype annotations (phenotypic class, or the anatomical structure affected)
Aspect: phenotypic class

Phenotype that is a decrease in the efficacy of long-term memory (GO:0007616) relative to controls. 'long-term memory' is defined as: 'The memory process that deals with the storage, retrieval and modification of information a long time (typically weeks, months or years) after receiving that information. This type of memory is typically dependent on gene transcription regulated by second messenger activation.'

Genes whose perturbation gives this phenotype (4):
- CG1640 (uncharacterized protein): Alat<EY06928> (adult stage) PMID:37932430
- CoRest (CoRest): CoRest<K318R> (adult stage) PMID:33504795
- Graf (GTPase regulator associated with FAK): Graf<1> (adult stage) PMID:33892766
- rsh (radish): rsh<1> (adult stage) PMID:32289250

Identifier: FBcv:0007522
Synonyms: reduced efficacy of long-term memory
Parent terms: is a abnormal long-term memory; is a decreased efficacy of memory
